Organism: Gallus gallus
Source: Gene Ontology annotations
Aspect: cellular component
Evidence codes: IBA biological aspect of ancestor; IEA electronic annotation; ISS sequence or structural similarity

Genes annotated directly (3):
- NAA30: part of, IBA; IEA
- NAA35: part of, IEA; ISS; IBA
- NAA38: part of, IEA

GO term: NatC complex
A conserved complex that catalyzes the transfer of an acetyl group to the N-terminal residue of a protein acceptor molecule that has a Met-Ile, Met-Leu, Met-Trp, or Met-Phe N-terminus. In Saccharomyces the complex includes Mak3p, Mak10p, and Mak31p.
Identifier: GO:0031417
Synonyms: N-terminal acetyltransferase C complex
Parent terms: is a N-terminal protein acetyltransferase complex
